# GOMF_ATP_DEPENDENT_ACTIVITY

Organism: Homo sapiens
Source: MSigDB 2026.2.Hs, GO molecular function

ATP-dependent activity

Members (596):
KCNJ11, HSPA4, CCT7, DDX46, RFC5, CCT8L1P, ERCC2, VPS4A, SMARCD3, HSP90AB2P, TAP2, FIGNL2, KIFC1, KIF1B, PEX1, KIF4A, HSP90AB4P, ACTA2, ATP2B1, SLC27A3, DDX23, DDX41, RSF1, DRC11, KIF17,
ALPL, ATP5PO, ATP6V1D, DYNLRB2, ABCA9, ATP7A, DNAH1, SMARCA1, HLTF, ABCA7, UBA7, ARID1A, CHD1L, RFC2, TOP2B, KIF14, SPO11, DDX39A, FANCM, ATP6V0B, MYO9A, RAD54B, ATP8B3, KIF1C, ABCC2,
IFIH1, DHX30, DDX43, DDX1, ABCB9, ATP2B4, MYO1C, ACTG2, PFN2, IDE, DDX19A, KIF9, RALBP1, DDX49, MYH1, ATP7B, SMARCA5, HSPA4L, ABCG8, RIGI, KIF15, RIOK1, ATRX, ABCC12, KATNAL2,
CHD5, DNAH2, ABCA3, KIF22, BTAF1, BCS1L, PSMC2, ATP2C1, ACSS3, HSPD1, RAD54L2, PEX6, AQR, ATP1B1, ACSM1, KIFC2, ABCB11, HSPA1A, FBH1, MYO5B, ATAD3A, NLRP3, ATP6V1G1, ACSF3, APPBP2,
ATP6V1E2, DDX60L, ATAD2B, CHD2, SMC3, ACSL5, HYOU1, MYH4, DNAH6, CDK7, RFC4, ATP6V1C2, VCP, HELZ2, ARID2, DNAH8, DHX40, YTHDC2, KIF20A, DDX17, RTEL1, ATP9B, DDX5, ABCB7, ATP8A2,
CCT6B, ATP13A5, WRNIP1, ABCB8, MYO1F, HELQ, RHOT1, SRCAP, ATP6V1B1, KIF3A, HSP90AB1, HSPA8, ENTPD8, SLC27A5, ACTB, PSMC4, ATP6V1E1, ATP11B, ATP5F1B, ATP6V1A, HSP90AA1, CCT2, DDX4, PMS2P5, MYO3A,
SMARCE1, MSH5, FIGN, SMARCC2, ATAD2, UBA6, CECR2, SMARCAD1, TRAP1, TOR2A, ATP13A1, ABCC8, KIF23, HELB, SWSAP1, MYO5C, KIF5A, KIF13A, ACSM2A, MYL6B, ATAD3C, ATP13A2, RHOT2, ATP6V0A4, DDX19B,
CLPB, TOR1B, CDC50A, ATP9A, MORC2, DNAJA3, DNAH17, DDX10, DDX54, CLPX, DDX55, ATP5F1A, CHD9, UPF1, DNHD1, HSPA2, ATP10A, NAV3, SLC27A2, HSPA9, ATP8A1, CCT6A, AFG3L2, ABCB1, DHX32,
DYNLRB1, BLM, ATP6V1C1, NAV2, ATP4A, ATP1A4, DDX20, CENPE, SMPDL3A, ATP1A3, HSPH1, DAXX, KIF4B, KCNJ8, CARNS1, DYNC1I1, RFT1, MYH15, MYH9, SMCHD1, MYO10, MOV10L1, SMARCA2, XRCC5, KIFC3,
DRC11L, MYH7B, TCP1, MYH13, PSMC1, DDX24, MYO1E, DDX50, HSPA6, MYH7, AFG2A, DDX11, MYO3B, ATP6V0E2, RAD50, SUPV3L1, WRN, MTREX, ACTG1, ZNFX1, MYH8, CDC50B, DNAH14, ABCC4, NSF,
ABCC1, CCT3, ACSM6, DDX27, CHD7, CHD3, ENTPD1, C10orf88, KIF2B, ATP11C, DHX36, MYH10, HSP90B1, ACSBG1, ATG7, BRIP1, MCM5, DHX35, HSPA13, ACSM3, SLFN11, STARD9, MYO9B, MCM4, WAPL,
ATAD5, ABCC11, KIF27, PMS2P3, ABCA8, MORC4, DHX58, MCM8, ATP6V1F, SPG7, HELLS, ZRANB3, TCIRG1, RNF213, MYO5A, DDX11L8, RAD51C, ACSL3, IGHMBP2, KIF18A, KIF20B, HSPA5, NUBP1, ATP6V1G3, SETX,
MYO1G, AK6, ABCF3, ASCC3, ABCG4, ABCB6, DNAH11, ACTA1, MYO1A, KATNAL1, TDRD9, DHX29, NUBPL, MYL6, RAD51B, RHOBTB3, XRCC3, ATP1A1, SMARCD1, ATP2C2, ACSM5, MSH3, KIF21A, CHD1, RECQL4,
ABCG2, LONP2, SPAST, ABCB4, SNRNP200, DDX60, RECQL, SMC2, ATP6V0E1, KIF5C, PMS2, ABCB5, KIF19, DDX6, ACTC1, ABCC10, ATP6V0A2, DDX56, MYO6, ENTPD2, MYO19, HELZ, SLC36A1, FIGNL1, MYH11,
ACSS1, DHX38, DYNC2H1, DDX42, KIF25, PMS2P6, NLRP1, MRE11, ATP6V1G2, DDX28, ATP11A, ERCC6L, DDX47, KIF2A, ABCE1, MYO1D, CHD4, SMC4, MYO7A, HSP90AA4P, ATP8B1, NAE1, NVL, ATP1A2, KIF6,
ACSBG2, ABCA12, ACSL1, ATP5F1C, ACSM4, ATP6V0A1, MYO18A, OLA1, TOR3A, KIF3C, AFG1L, AFG2B, MCM2, RFC1, SMC1B, HSPA7, MCM3, MCM6, DDX52, ATP2A3, HSP90AB3P, VPS4B, KIF2C, CFTR, MYH6,
ZGRF1, MYO1B, DNAI2, KIF18B, TWNK, HSP90AA2P, RECQL5, RBBP4, DDX25, TP53, MSH6, UBA1, MYH2, DDX39B, KIF13B, KIF26B, DDX31, MOCS3, HFM1, DHX33, KATNA1, SMARCB1, COQ8B, LMBRD1, HSPA1B,
MCM9, DHX16, KIF5B, MYO7B, DMC1, RUVBL2, DDX12P, DNAL4, DHX57, PSMC3, NUBP2, ABCA6, RAD51, DDX21, CHD6, CHTF8, KIF7, PSMC6, UBA3, HSP90B2P, ATP12A, PIF1, DHX9, SLC27A1, SHOC1,
DDX18, ATP6V0D2, DSCC1, XRCC2, ATAD1, ATP10D, ABCA2, SAE1, G3BP1, ATP4B, ABCC3, ATP13A3, DNAH7, TRIP13, ATP6V1H, DDX3X, ATP6V0D1, ACIN1, ACSL4, TMEM94, MYH14, ABCC6, BPTF, TOP2A, ABCG5,
ENTPD3, CHTF18, ERCC3, MYO15A, ATP8B2, CHD8, SMARCD2, ACSF2, RFC3, TAP1, ATP2B3, ATP2A1, CCT8L2, EIF4A2, ABCB10, SLC27A4, DNAH12, SMARCA4, HSPA14, SMC5, LONP1, ACSL6, ATP10B, TTF2, NTPCR,
MSH4, TDRD12, INO80, TNNT2, KIF24, MYL1, MYH3, TOR1A, DNAH3, TOR4A, ABCD3, HSPA1L, DNA2, CLPP, DDX3Y, KIF28P, ABCF2, ABCD1, DYNC1H1, VWA8, ORC1, RAD51D, DYNC1I2, ABCD2, KIF3B,
UBA5, MLH3, EIF4A3, ABCF1, ACSS2, ABCA5, ATP2B2, MCM7, ABCA1, PSMC5, ATP6V1B2, DHX37, YME1L1, DNAH10, RUVBL1, GET3, CCT8, ATP13A4, ABCG1, MOV10, SMC1A, ABCC5, POLQ, ERCC6, DDX51,
SMARCAL1, XRCC6, HSP90AA5P, DHX8, DDX53, ACSM2B, PMS2P1, ABCD4, ABCA10, MSH2, KIF11, MDN1, SLC27A6, CCT5, MORC3, ATP8B4, DNAH5, ATP2A2, ABCC9, ABCA13, ATP6V0C, PMS1, MYO1H, RAD17, DDX59,
MYD88, KIF16B, MFSD2A, SKIC2, MLH1, ATAD3B, DHX34, DHX15, SMARCC1, DNAH9, DQX1, CCT4, RAD54L, ABCA4, KIF21B, NLRP10, KIF12, EIF4A1, ATF7IP, UBA2, KIF1A

Exact source: GO:0140657
